Metastasis from malignant tumor of prostate
Homo sapiens, Enrichr library DisGeNET

Set type: genes associated with a disease
Resource: https://www.disgenet.org

Genes (231):
ABCA1, ABCC4, ACAT1, ADAM15, ADAM9, ADRB2, AGR2, AHR, AKT1, AMACR, AR, ARTN, ASAH1, ASPN, ATG5, ATG7, BCAR1, BCL2, BECN1, BIN1, BMI1, BMP6, BMP7, BRCA2, BSG,
CAP1, CASP3, CAT, CAV1, CAVIN1, CCR5, CD44, CD53, CD82, CD83, CDH1, CDK2, CDK5, CDKN1A, CDKN2A, CHD8, CLDN4, CRP, CSE1L, CTBP1, CTCF, CTCFL, CTNND1, CXCL16, CXCR4,
CXCR6, CYP19A1, CYP1B1, DAB2IP, DCAF6, DDR2, DIAPH3, DPP4, DRG1, EDN1, EDNRA, EEF1A1, EGF, EGFR, ELAC2, ENG, EPCAM, ERBB2, ERBB3, ERCC1, ERG, ESR2, ETV4, EZH2, FGF19,
FGF2, FLT3LG, FLVCR1, FMOD, FOLH1, FOSB, GAS6, GATA2, GDF15, GJA8, GLI1, GLIPR1, GNMT, GPNMB, HAS2, HDAC1, HGF, HIF1A, HPN, HSP90AA1, HSPB1, HSPB2, HSPB3, HSPG2, ICA1,
ICAM1, IFI27, IGF1, IL11, IL1B, IL6, JAG1, JAK1, KDM6B, KDR, KLF4, KLF6, KLK3, KLK4, KLKP1, KRAS, LPXN, MAP2K4, MAP2K5, MAP3K5, MAPK8, MCM7, MET, MIR100, MIR135A1,
MIR141, MIR146A, MIR151A, MIR203A, MIR204, MIR34A, MIR375, MIR409, MIR675, MMP14, MMP2, MMP9, MSMB, MSR1, MTA1, MTRR, MUC1, MYC, NDRG1, NFKB1, NGF, NKX3-1, NME1, NME1-NME2, NME2,
NPEPPS, NTF3, OGG1, P2RX7, PA2G4, PALM2AKAP2, PAQR7, PCAT18, PCBP2, PEBP1, PFKFB4, PIK3CA, PIK3CB, PIK3CD, PIK3CG, PITX2, PKN1, PLAG1, PMEPA1, POU2F2, PPM1A, PPP2R1A, PPP2R2C, PREX1, PRKD1,
PROK1, PROS1, PRSS3, PSAP, PSAT1, PSCA, PTEN, PTGS2, PTK2B, PTPA, RECQL4, REG4, RMC1, RNASEL, RNF20, RUNX2, S100A4, SAGE1, SAI1, SATB1, SENP1, SLC12A9, SMARCE1, SNAI2, SPARC,
SPARCL1, SPDEF, SRD5A1, SRD5A2, SRD5A3, SSX2, SSX2B, SUZ12, SYK, TERT, TFRC, TGFB1, TGFB3, TGFBR2, THOP1, TIMP1, TMPRSS2, TNF, TNFRSF11B, TP53, TRPM8, TUSC3, TWIST1, UBIAD1, VAC14,
VEGFA, VEGFC, VEGFD, VTA1, YBX1, ZKSCAN3
